microRNA set: regulation of semaphorin-plexin signaling pathway (GO:2001260)
Species: Homo sapiens
Database: miEAA, GO Annotations indirect mature

microRNAs (61):
- hsa-miR-122-5p
- hsa-miR-128-3p
- hsa-miR-129-5p
- hsa-miR-1295b-5p
- hsa-miR-133a-5p
- hsa-miR-140-3p
- hsa-miR-1468-3p
- hsa-miR-148b-3p
- hsa-miR-153-3p
- hsa-miR-190a-3p
- hsa-miR-1912-3p
- hsa-miR-19a-3p
- hsa-miR-19b-3p
- hsa-miR-200c-3p
- hsa-miR-210-3p
- hsa-miR-2116-5p
- hsa-miR-22-5p
- hsa-miR-302b-5p
- hsa-miR-302d-5p
- hsa-miR-30a-5p
- hsa-miR-3124-3p
- hsa-miR-3129-3p
- hsa-miR-3148
- hsa-miR-329-3p
- hsa-miR-33a-3p
- hsa-miR-362-3p
- hsa-miR-3680-3p
- hsa-miR-375-3p
- hsa-miR-3941
- hsa-miR-409-3p
- hsa-miR-410-3p
- hsa-miR-4255
- hsa-miR-4282
- hsa-miR-4304
- hsa-miR-4307
- hsa-miR-448
- hsa-miR-4499
- hsa-miR-450b-5p
- hsa-miR-466
- hsa-miR-4672
- hsa-miR-4724-5p
- hsa-miR-4789-3p
- hsa-miR-499b-5p
- hsa-miR-5011-5p
- hsa-miR-507
- hsa-miR-548aj-5p
- hsa-miR-548an
- hsa-miR-548aw
- hsa-miR-548e-5p
- hsa-miR-548f-5p
- hsa-miR-548g-5p
- hsa-miR-548x-5p
- hsa-miR-557
- hsa-miR-5583-5p
- hsa-miR-603
- hsa-miR-651-3p
- hsa-miR-7-5p
- hsa-miR-8066
- hsa-miR-8485
- hsa-miR-9-5p
- hsa-miR-96-5p
